Organism: Homo sapiens
Source: Enrichr library Jensen TISSUES
Set type: genes or proteins expressed in a tissue or cell type
Resource: http://tissues.jensenlab.org/

Genes (9):
AIFM2, ARHGEF5, BAP1, CTNNBIP1, FBXO42, HSA-MIR-1915-3P, MIR1469, SUSD2, TMEM158

Set: ncih1650
